Organism: Homo sapiens
Source: ChEA3 tissue library, heart
Content: genes co-expressed with the factor in samples of this tissue

Co-expressed genes (300):
ETDB, BTNL10P, TP53TG3B, RP3-407E4.4, TRPV5, CICP4, AC006115.6, CASP1P2, RP13-228J13.10, CIBAR1P1, IGKJ4, ATP8A2P1, RPS10P28, FRG2KP, AL450992.6, AC018755.18, GARIN4, AMD1P1, OR6M2P, FAM25G, RP11-241F15.7, PADI6, VENTXP6, MT1XP1, RNF126P1,
GS1-124K5.8, BEND3P2, CLCP1, CTC-250P20.2, PRR13P2, RP11-264F23.1, RBMY2BP, ARSLP1, ENPP7P3, GHRHR, RP5-1061H20.3, RP11-214K3.25, PRR13P1, RP11-402P6.13, RP13-210D15.9, RP11-385J1.3, PNOC, CSNK1A1P3, RP11-51F16.9, OR5BA1P, RP11-192N10.2, RP11-447H19.1, CLEC12B, RP11-132M7.2, RP1-131F15.2,
RP11-119J18.1, RBMY2CP, RBMY2DP, PYY2, LILRA4, STPG2, HMGN2P36, FAM90A26, ANKRD30A, RAB40AL, CTC-312O10.2, SLC16A6P1, RPS10P2, GJB5, RP11-159H22.1, SEPTIN7P6, CXorf49, CXorf49B, RSPH10B, RP11-340E6.1, MT1HL1, RP11-260N14.1, HMGN2P35, RP11-1281K21.2, CTD-2575K13.6,
HSPD1P6, RP11-433C9.3, RP11-529H20.3, LDHAL6B, OR52V1P, CHRM1, BMP8A, RP11-58C22.1, CTD-2207L17.1, PSMB3P2, TSSK1B, HMGN2P27, OR2A4, TFAP2E, RPL13P6, RP11-322E11.6, RP11-294C11.1, KRT89P, RPL23AP23, RP11-345F18.1, MICD, AC009963.3, AMY1B, GOLGA6L1, MED28P7,
RP11-249L12.1, RP11-83J16.3, TSSK2, RP11-368J21.3, MRPL42P4, ST13P4, RP1-37E16.12, ZNF729, GPAA1P1, ACR, RP11-265D19.6, PPP1R2P10, CDIPTOSP, PTMAP4, PRYP3, RP11-119D9.4, MT1CP, ST13P15, RP11-323I15.3, HNRNPCP3, RP11-369J21.13, RBMY2AP, RP11-402G3.5, RP11-313M3.1, RBM8B,
HMGN2P4, AC005779.2, TMEM61, RP11-15B24.3, RP3-401D24.1, ESRRAP2, RPL23AP25, IGKJ2, RP11-618P13.1, RP1, OR7E101P, ANTXRL, LY6G6E, AC090774.2, KRT6B, FTH1P8, GRIFIN, NUTF2P3, CFAP99, FAM86FP, RPL23AP18, RP11-342A23.1, ERICH6, RP11-1036E20.7, AMY1A,
RAB44, GOLGA8O, ACSM5P1, HNRNPCP2, ATP13A5, RP11-100G15.12, PFN1P10, FDPSP7, CYP2G1P, AP005242.1, C5orf67, RP3-369A17.2, RP3-370M22.8, SPDYE12, SIGLEC22P, RP3-391O22.3, CTD-2313N18.7, CCL3L3, H3P4, RPL7P15, RNF186, ACTG1P10, KRTAP5-2, RP11-119H12.1, RP11-274B21.13,
ANTXRLP1, UGT2B10, RP11-134G8.6, HMGB3P20, RP5-937E21.8, RP11-123K3.4, C3orf85, HNRNPCP6, OR6U2P, CATSPERZ, CTC-527H23.1, RP11-690I21.3, RP11-346J10.2, RP11-69H7.2, RP11-474N8.9, RP11-401E9.3, RP11-235D19.4, OR5AH1P, RP11-686G8.1, RP11-250H24.2, CDC50CP, AC144568.4, CTD-2568A17.1, NUP210P3, CH17-385C13.2,
PARP4P3, MUC5B, PLGLA, PDE4DIPP4, OR7E126P, BCORP1, RP3-465N24.5, RPS9P1, AC002519.6, ANKRD20A11P, MRPS6P2, EEF1DP2, FAM238B, SFTA3, XXBAC-BPG181B23.6, ST13P6, C8B, RP11-231P20.5, RBBP4P2, RP11-392E22.5, AGAP13P, PFN1P4, LINC00431, NR2E3, RP11-551L14.8,
RPL23AP34, LILRA3, BP-2171C21.2, H2BP1, RP3-511B24.5, RPL29P23, BMS1P12, AC007283.4, SPTLC1P1, LRRC37A11P, NBPF4, HMGB1P35, PPP1R42, CCDC196, RP11-131M6.1, LRCOL1, CPO, NCOR1P1, TPBGL, RP11-211N8.3, OR4N2, RP11-425L10.1, GOLGA2P2Y, AC025263.3, RP11-98L12.2,
BMS1P17, AC016582.2, DEFB109A, RP11-17M15.2, RP11-6L6.2, DBH, BPIFB9P, RP11-213G2.1, RP11-475I24.9, INHCAP, OR7E47P, ACOT6, ENDOU, ALDH3B2, HSFY2, HSD17B3, AC027682.1, CTD-2285G11.1, CYP4F2, AC018735.1, ALPP, MGAM2, RP11-506K19.1, RP11-204M4.2, ACSM4,
GLUD1P2, RP11-330M2.4, RP11-184J23.2, AGAP10P, CFAP47, CSNK1A1L, RPS21P4, MRPL35P3, GS1-259H13.13, AC090958.5, XX-FW81066F1.2, HMGN2P38, AC007272.3, RP11-1221G12.2, SPINK13, BCRP1, RP11-244K5.6, OR5BK1P, FAM25A, PKD1L3, BMS1P3, RNASE3, KRT23, MUC22, RPS15P5

Transcription factor: FERD3L (Fer3 like bHLH transcription factor)
